Organism: Candida albicans SC5314
Source: Gene Ontology annotations
Aspect: biological process
Evidence codes: IBA biological aspect of ancestor; IEA electronic annotation

Genes annotated directly (3):
- CAALFM_C401730CA (putative tubulin tyrosine ligase): acts upstream of or within, IEA
- HUB1: acts upstream of or within, IEA | involved in, IBA
- UBA1 (E1 ubiquitin-activating protein): acts upstream of or within, IEA

Further genes annotated to more specific terms (245):
SAK1, RTT101, PTC5, SCH9, PPZ1, FPK1, VPS15, CAALFM_C405250WA, SIZ1, ULP2, HST7, CAALFM_C302410CA, ULP3, CYP5, NOT4, RAM2, PKH3, PEX12, SWE1, TUP1, UBP13, CAALFM_C207530CA, IPL1, CAALFM_C503150WA, CAALFM_C205840WA,
UBI4, CAALFM_C601350WA, CDC43, CAALFM_CR01170WA, DOT4, SIW14, CPP1, SKY1, CHK1, SSN3, JAB1, APG7, YUH2, SNF1, PPS1, PNG2, CAALFM_C400690CA, CAALFM_C702220CA, CAALFM_C210050WA, RAM1, CAALFM_C304970CA, CAALFM_C203760CA, CAALFM_C203830WA, UBC4, PTP2,
CAALFM_C700840CA, CAALFM_C202020WA, PRR2, KIN2, BCK1, CAALFM_CR07700WA, CAALFM_C401760WA, CKA2, RIM15, PTC8, CAALFM_CR06040WA, POM1, CAALFM_C302770CA, UBC7, CDC28, KIC1, CAALFM_CR10610CA, HOG1, CAALFM_C105370CA, CEK2, CAALFM_CR02770CA, CAALFM_C306800CA, CBK1, UBC13, SKY2,
YVH1, CDC15, CAALFM_CR09310WA, KSP1, CAALFM_C602190CA, CAALFM_C104640WA, ATS1, RTK1, CAALFM_C114170WA, CAALFM_C107850CA, MIH1, DBF2, CAALFM_C103470CA, CAALFM_C305680WA, CAALFM_C302210CA, HSL1, PPG1, AKL1, CAALFM_C405220CA, STT3, CAALFM_C209560CA, CAK1, CAALFM_C302260CA, CAALFM_C600500CA, UBC8,
CRK1, SMT3, KNS1, PTK2, CAALFM_C111160CA, NPR1, TEP1, CAALFM_C401560CA, PTC6, BET4, PPH3, CAALFM_C104780CA, YAK1, CAALFM_C401290WA, TPK2, CAALFM_C206120CA, ATG1, BUL1, ROT2, APC1, CDC34, CAALFM_C306810WA, FRK1, YCK22, RUB1,
CKB1, CAALFM_C300520WA, BUB1, GIN4, PEX4, CAALFM_CR08650CA, CAALFM_C305550CA, CPR3, SSK2, TPK1, CAALFM_C700490CA, CAALFM_C202520WA, HRK1, RAD6, CDC5, MKC1, CDC14, PTP1, MMS2, CAALFM_C602160WA, CAALFM_C201060CA, CAALFM_C307380WA, RIO2, CAALFM_CR09750CA, CAALFM_C113260WA,
RIM11, CKB2, PTC1, CAALFM_C300790WA, HRT1, CAALFM_C400500WA, LYS5, UBR1, CAALFM_CR04150WA, CAALFM_C207920WA, UBA4, MPS1, PKC1, CDC53, RAD18, PKH2, KTI11, CAALFM_C106360WA, UBC9, TIP120, BUD32, CAALFM_C604280WA, CAALFM_C304420WA, GPX3, CAALFM_C100530CA,
PRP19, ENV7, MMS21, IME2, FUN31, CAALFM_C501590WA, CAALFM_CR00370WA, RCK2, KIN3, STE11, YPK1, MKK2, CAALFM_C114470WA, YCK2, CAALFM_C600260WA, CAALFM_C601130WA, KIN28, CPR6, CAALFM_C402960WA, PPE1, PBS2, DUN1, BUL4, CMK1, CKA1,
PHO85, YFH1, ULP1, CDC23, HMT1, DOA4, CAALFM_C106390WA, SHA3, PAN3, CAALFM_C304790WA, PTP3, CLA4, CAALFM_C107640CA, SIT4, HOS2, UBI3, FGR3, CAALFM_C100540CA, CAALFM_C300950CA, PTC2, OCA1, CYP1, UBA2, GCN2, CEK1,
CAALFM_C102040CA, CSK1, RIM111, VPS34, CAALFM_C306040WA, RAD53, NMT1, PSY2, CWR1, UBC15, CAALFM_C405340WA, PTC4, CAALFM_C500060CA, DPH5, PRK1, CAALFM_C400490WA, OCA6, UBP8, IRE1, CDC27

GO term: protein modification process
The covalent alteration of one or more amino acids occurring in proteins, peptides and nascent polypeptides (co-translational, post-translational modifications). Includes the modification of charged tRNAs that are destined to occur in a protein (pre-translation modification).
Identifier: GO:0036211
Synonyms: cellular protein modification process; process resulting in protein modification; protein modification
Parent terms: is a protein metabolic process; is a macromolecule modification
Child terms with annotated genes: protein phosphorylation (98); protein dephosphorylation (24); protein lipidation (1); protein deglycosylation (2); protein alkylation (4); protein dealkylation (1); protein histidyl modification to diphthamide (8); protein oxidation (1); peptidyl-arginine modification (1); peptidyl-glycine modification (1); peptidyl-lysine modification (12); peptidyl-methionine modification (2); peptidyl-proline modification (7); protein phosphopantetheinylation (1); metal incorporation into metallo-sulfur cluster (1); protein prenylation (4); N-terminal protein amino acid modification (4); protein deacylation (1); protein acylation (3); post-translational protein modification (91)
